Regulon: HB25 binding targets (part 1 of 3)
Species: Arabidopsis thaliana
Database: Plant Cistrome DAP-seq (O'Malley et al. 2016)
Family: ZFHD
Product: homeobox protein 25
GEO sample: GSM1925740
Assay: DAP-seq on PCR-amplified, unmethylated leaf genomic DNA
Peaks: 24051
Target rule: peak summit from 1,000 bp upstream to 200 bp downstream of the gene start

Genes with a peak near their start (8733):
AT2G33830, AT1G04990, BCB, AT2G30925, MIR847, GLR2.9, AT3G54804, ATTPPA, ACX5, VIM3, LGT9, AT3G46280, BBX28, AT1G78860, AT4G06701, OTP51, AT5G62360, AT5G15190, AT1G20240, AT4G22320, MIR397b, AT1G12570, TLL1, AT2G33780, PFD5,
PLA2-ALPHA, AT5G06800, AT1G07050, ATG8G, EC1.2, MOT1, TIR1, GSTF14, TOPP1, PIP1;5, AT5G37560, AT1G74830, LP1, AT1G23880, AFO, AT4G23730, PAP11, HTA7, AT2G01690, CYP89A6, AT1G66430, AT2G25220, DELTA-VPE, TRN2, AT5G18150,
AT3G61480, AT3G45638, BRM, AT3G01930, TBL7, EXO70A1, AT4G22050, GTG1, AT3G57420, AT3G61118, AT1G72210, AT1G76720, LPP2, TLP6, AT3G04190, ACA.l, AT2G43610, AT2G35580, CYP78A9, BGLU22, AT4G38640, AT1G15490, AT2G13363, AT1G05540, AT3G30768,
AT5G46960, RER1B, GH9B18, AT5G41030, AT5G65687, ABCC12, AT1G22160, AT2G05500, SAMTL, AREB3, NTL8, MYB72, GSTU5, AT5G06380, AT5G46810, AT4G39420, AT3G60560, AT4G23080, AT4G13550, AT5G66780, CKX2, AT5G38370, AGL19, AT5G26960, NPH4,
GA20OX1, RRF, GASA5, RSR4, AT4G15750, AT1G76510, IAA33, BGLU46, AT5G56260, AT5G33370, AT2G29770, RHM3, AT3G58193, AT4G17800, AT4G19750, AT3G29230, AT2G39170, AT2G44020, LUP5, AT1G19340, AT5G25280, ARFC1, AT3G16432, AT3G05980, AT3G13580,
CLE41, AT5G19340, DGL1, AT5G58510, LOS1, AT5G65290, AT1G42525, AT5G65305, AT3G18410, AT4G08867, AT1G32470, DDF1, AT1G43040, EMB2453, SDHAF2, AT1G21380, AT1G32090, PCS1, TADA, AT3G49960, AT3G45950, AT5G26970, AT5G16210, TAT3, AT1G78410,
AT2G01300, AT1G68250, SPL, CSI1, AT1G66310, LCR63, AT1G63300, AT1G49790, QUA1, FSD2, RHS14, AT1G64405, EXPB6, AT3G53190, PP5.2, AT1G76110, AT3G51440, AT2G42100, AT1G29720, ML2, AT3G53890, PDIL1-3, AT2G38180, AT4G13720, AT2G22821,
AT5G63940, AT4G30330, AT1G52325, AT1G47317, AT1G31660, AT3G24850, AT3G53100, PPT1, LINC1, AT5G60720, AT3G28660, AT4G27654, AT2G36885, AT3G07210, AT1G52140, PUP5, CLE40, ASG1, AT4G33170, AT5G37310, RIC4, ATSYTF, GBSS1, AT2G19780, AT3G07830,
AT2G25690, PUB19, AT3G53080, AT5G08010, HVA22B, AT2G04540, AT5G61720, AT1G10780, AT1G48150, AT1G56690, AT4G18070, ATSIK, AIR3, AT4G32375, AtS40-3, AT2G20595, AT4G39470, STP4, WRKY65, CYP76C3, AT3G20590, AT4G24480, AT1G19968, AT1G03220, AT1G76520,
AT2G38830, AT5G44250, AT3G15536, VSR1, AT1G51210, AT4G23970, AT2G18420, AT4G34800, AT3G13760, JAZ6, AT2G30430, AT5G07860, AT4G02005, AT1G51200, BGLU31, AT4G13400, AT3G45248, AT3G28790, KCS20, AT1G09440, AT1G24250, AT1G11765, AT5G11090, AT1G07485, AT1G61050,
AT3G59910, ATL8, TK1a, NPG1, TRM34, AT1G30710, ATM2, AT2G14835, AT1G69430, TAR1, KNAT3, AT1G55550, AT4G29780, AT3G24610, AT3G59370, DGK2, AT1G71140, AT4G15061, AT5G19030, SCP2, AT5G25590, ASHH1, SFGH, AT1G52470, TOP1ALPHA,
AT1G60525, AT2G43240, AT1G67325, CYP76C7, AT3G62070, PP2CA, AT1G03100, AT3G42660, AT1G34046, AT1G29090, PRSL1, AT2G39390, AT4G37420, AT4G22214, AT2G41810, AT1G70380, AT3G04854, AT5G24600, AT1G31720, AT5G20560, AT3G28040, GALS3, HSFC1, SRF6, LCR1,
AT5G49540, CPR5, AT3G17150, AT3G31910, AT2G31220, SWEET17, SOT7, AT5G16110, AT1G79420, SSP4b, AT5G41401, AT2G07521, BGLU27, AT1G61750, AT1G24200, LCR72, CAD6, AGL17, AT4G25320, AT1G51900, MYB112, AT5G20870, AGL61, PDLP7, SDG40,
ATS2, AT5G24880, AT3G28780, AT5G51180, AT2G30460, PUM9, EIR1, AT1G21695, SKD1, AT3G19940, AT5G26700, AGL98, AT1G16640, AT2G14692, DEG16, AT1G09060, GLR2, VHA-A1, PUB13, AT4G32470, AT2G40110, MIR842, AT3G56930, SIGE, AT4G26190,
CRK13, AT2G03810, AT3G58230, AT2G41670, AT3G01400, MT3, BXL1, AT5G17730, ZIP3, RPT2b, EXPB2, RWA2, AT3G60710, RTL1, IRE1-1, ZYP1b, AT5G45475, RGL1, AT5G56020, AT5G54130, AT1G76620, AT5G37475, CAC2, BXL2, AT1G64530,
AT5G19050, AT3G56820, LAF1, AT4G26390, ELF4-L2, AT2G04790, AT1G09360, ESE3, AT5G53090, AT3G52700, AT3G11130, AT3G21460, RLP34, COBL5, AT1G35183, AT5G44940, AT4G18850, AT4G18422, YUC6, DOF4.3, AT5G19070, AT5G48860, AT1G75891, FKGP, AT1G26320,
IRX1, PROPEP4, FRU, LBD4, AT1G03010, AT2G03320, SYN2, AT3G15670, AT5G05120, AT5G57610, CDKB1;2, AT5G42325, AT2G44340, TCP14, NHL8, AT3G20870, AT1G77885, AT5G57060, AT3G04900, AT3G01450, AT1G22767, AT5G60805, AT5G16680, AT2G39975, WOX7,
AT1G79660, AT4G33120, AT2G32340, PETC, AT1G49740, ORS1, AT1G13670, AT1G12730, AT2G04045, HAT22, AT3G43910, HB28, AT4G26060, AT1G44130, AT5G05090, AT5G65820, AT4G25040, CYCD3;2, KCS6, AT2G39980, APK2B, RING1B, NRPB2, AT4G15390, AT5G19270,
AT4G37220, AT3G03570, AT5G06700, AT3G53400, AT1G68780, AT3G23420, AT5G38750, PEN2, AT5G10130, AT1G77525, NF-YC6, AT5G08320, AT3G07230, AT4G11300, LYK3, AT3G14250, MAX2, AT2G17140, CRK37, AT3G45580, ZW9, AT1G30016, AT4G21500, IRT1, AT1G60080,
HCF164, AT5G47290, AT1G77910, NSL1, AT1G03280, HA9, AT2G27229, AT2G42150, AT3G55677, AT1G29640, CSLB02, AT1G10350, AT5G27330, CESA2, AT1G60913, KEA4, AT3G18700, AT1G35320, SOS3, AT3G18362, AT1G21080, CPL4, AT4G15050, PP2-B13, BG1,
AT1G67330, AT1G31050, AT1G56270, SDH2-3, AT1G08870, RPS18C, AT5G03445, MAP18, AT5G50090, FLA2, AT4G30910, AT2G04860, AT1G49310, AT3G21670, AT1G64890, AT3G63240, AT3G01690, AT2G17410, GTE7, VTC5, CSTF77, AT1G50730, AT4G13180, CYP71B21, AT2G33390,
AT2G34610, PRA1.B5, AT5G04170, TBL43, AT2G25737, AT5G64572, AT5G47020, AT4G22430, PEN1, CYP735A1, KRP6, PAP29, TBL39, EXO70H5, AT5G19090, AT2G35430, MIR396a, AT1G07970, AT3G51135, MYB27, EMB3135, RIC6, AT3G13940, SAP130b, AT5G63230,
AT2G22420, AT2G30700, LAC14, XGD1, NSH3, BT5, AT3G55720, CAM5, AT2G24060, AT4G26380, CCR3, ZF3, MIR164c, CXE12, AT3G49040, AT2G33793, AT5G64110, AT5G55350, AT3G26920, CKX4, AT5G40155, AT1G21510, AT5G35680, AT2G13150, AT1G73480,
PAB3, FLA5, AT4G01130, AT1G44085, AT1G21528, PAT2, AT3G07950, AT3G56310, AT5G10990, AT1G68070, ARL, RPL12-A, BAT1, AT1G66720, AT2G37035, SULTR4;1, AT4G36945, AT1G73740, AT1G77310, AT1G10650, AT3G10974, ECP63, MAP2A, AT3G17160, AT5G11412,
AT2G39865, LAZ5, MPPBETA, AT5G46150, SCPL12, MTO3, ASHH3, AT5G65650, AT3G16210, MIR166f, AT3G18230, GRH1, HAP2, PBP1, AT2G36110, AT1G59880, AT5G10400, MAKR3, AT2G35310, LOL1, AT2G26200, AT1G49010, DEAR3, PAG1, TSD2,
AT1G03590, AT2G43445, AT5G02070, MC9, AT3G15380, TSK, AT1G07920, AGD1, AT4G26630, AT1G36970, ERD2, AT1G19394, CIPK8, AT4G09520, AT3G15240, AT1G30870, AT2G46690, GT18, AT3G09990, GSA1, AT1G70280, AT5G62650, MCCA, TASIR-ARF, AT1G73760,
PEX11D, AT5G59230, ATM, PROPEP1, AT4G00530, ABCB22, AT5G28220, AT2G37670, AT1G77790, LSF1, AT1G75050, AT4G18900, AT4G14548, AT3G60320, AT2G29800, AT2G39300, AT1G14600, AT2G18370, MS1, AT4G10790, LCD, APRR2, HOT5, AT1G60690, CPN60A,
AT2G15020, MYB11, AT3G03770, BAP2, UBP4, AT5G53710, AT2G30600, IPK2a, AT2G17850, AT3G12930, AT5G24480, GAE5, AT1G19710, AT2G35200, AT3G56408, AT5G48515, LAC2, TSL, CYP702A1, AT5G45210, RPS9, AT3G50940, AT5G67390, EARLI1, GYRB3,
AT5G25100, CYP71B37, AT2G40995, AT3G44326, AT1G78030, AT5G55893, AT4G10230, PIP5K9, AT3G17140, PTAC18, AT2G38544, AGL86, AT4G20790, AT2G28730, AT4G17765, AT4G13575, AT1G02810, AT4G31470, AT5G06180, AT4G12617, AT4G29260, CHX20, LRX3, SPY, AT4G02540,
AT5G24010, AT5G14030, AT4G13360, AT5G13825, AT1G61900, AT2G40004, AT3G46600, AT5G47980, AT5G13140, VTC4, AT2G03667, CB5-D, RR13, HTH, AT3G10290, AT5G42460, AT1G31780, AT2G21187, NF-YA3, PSB28, AT5G36240, RHD1, AT4G22610, CPK29, AT3G54930,
AT1G05780, GPAT1, AT5G48465, AT1G77940, MPK17, AT3G21330, LTP3, AT2G30720, TBL34, AT1G63110, AT4G17718, FAB1B, AT1G02290, AT4G25940, AGL49, RK3, AT5G39010, ETR2, AT1G16510, AT3G13228, AT4G32610, AT3G47010, AT5G28288, TGA7, MIR169g,
SGP2, AtPOT1b, SCO3, AT4G25930, UBP15, AT2G23755, CYP707A1, AT5G59410, SPS2, TH7, AT4G17215, IRT2, AT5G20840, RTFL2, AT5G04270, DRIP1, AT4G22785, MEMB12, AT3G45955, AT3G42630, AT1G14780, AT3G01010, AT5G44350, AT1G28375, MIR414,
AT2G46630, CYP94D1, AT1G60240, MIR172b, OSM34, AT3G16680, ATUBC2-1, LSH7, AT5G09510, AT1G15385, RBK2, AT3G50337, AT1G01170, AT3G27800, AT5G51260, AT3G49490, emb1507, CYCB1;4, AT1G72530, AS1, RCI2B, AT1G72230, SEN2, TPK4, AT2G41130,
LCV1, AT3G11591, CYP71A13, AT5G45910, AT4G17210, GLX2-1, AT4G22730, CSD3, AT3G25570, AT2G36255, AT3G02610, AT5G16040, LCR15, AT5G05795, SK12, WRKY46, FLA18, VPS24.1, AT5G40680, AGL26, AT5G54870, AT5G49260, MYB81, DFC, AT2G22122,
AT3G22150, AT5G15270, VAR1, AT4G33150, AT1G28815, AT3G18952, AT4G33110, AT1G52750, AT5G22550, MYC2, AT2G18220, DAYSLEEPER, FUT3, AHL19, AT3G27906, AT4G19970, AT5G45580, AT3G30320, AT1G51035, AT5G06730, AT3G29570, DFR, UBC37, AT3G10780, AT4G39670,
AT3G57470, AT4G15040, FUT12, AT1G02960, PGM2, AT3G17340, AT2G42910, AT5G25990, AT1G76065, AT2G33175, AT3G59765, GRIK1, MYB86, CRK42, AT3G29010, OFP1, COR27, SDR4, ULT2, AT3G60690, AT4G19770, AT5G54165, MIR835, AT2G04235, AT3G44080,
AT3G60420, ALS3, RR3, AT1G44940, AT1G70270, AT1G14330, AUG1, AT5G28660, AT1G06135, AT5G64030, NAC083, AT2G20870, CTR1, AT2G47480, SRF7, AT2G44410, PSK3, SnRK1.3, AT1G49460, AT4G10845, ABCB7, AT2G18530, AT5G56530, MAP70-2, PnsL1,
AT5G06330, scpl36, AT3G22710, SIGF, AT3G15960, MAP65-5, AT1G70790, AT5G53610, AT1G72700, AT3G49200, AT5G45650, EC1.5, AT1G08440, bZIP52, GolS4, TET5, AT1G45545, AT5G03837, AT5G54360, AT1G11655, AT3G61300, SWEET16, AGP31, AT2G14700, AT3G08030,
AT5G66650, AT5G14480, AT5G05050, AT1G67820, AT3G01300, AT1G69060, AT5G28560, AT2G16980, LEC2, PAP1, CP1, AT1G28190, AT1G48670, AGP21, ANK, AT1G70030, AT4G18150, AT1G26890, AT4G12190, CDC48, AT5G28040, AT5G04160, TBL38, AT1G69572, AT1G49730,
CAMBP25, AT1G58400, AT5G22020, AT5G51610, AT4G13730, UGT72E3, AT2G27830, AT5G23535, AT5G04080, AT4G32378, ACD2, HEMG2, INVH, AT5G05640, AT2G25450, NRT2.3, AT4G21630, AT2G02720, AT1G33950, AT1G61660, AT4G14350, AT5G57747, AT1G62970, AT3G27809, TRM10,
AT2G42470, AT5G46720, AT5G45430, GTR2, NAC011, AT1G67875, AT3G49030, AT3G61770, SESA5, GH9B8, AT5G41590, AT4G27700, BIP2, UGD3, GOA, AT3G24255, AT5G53490, AT5G02540, AT2G43018, AT3G15350, AT5G46600, AT5G01440, AT4G02410, HMGB3, EDA36,
AT1G06630, AT4G03010, AAPT2, AT5G44375, AT5G45360, AT1G61760, AAR3, AT2G43870, AT4G29630, RALFL16, ACS7, AT3G20620, PBB2, WRKY11, CHIA, AT4G02100, AT3G13437, IKU2, MYB2, AT2G28200, MUM4, AT4G38380, PLDEPSILON, AT4G04320, IAA9,
AT4G00920, KCS2, AT1G28580, IRX9, AT3G24210, MYB67, AT4G34920, FT, AAE12, PPD1, AT5G65240, LSH2, AT1G77815, AT4G20000, AT4G39195, CYP82G1, TEM1, AT1G13130, AT5G08510, AT1G67530, AT4G00872, AT1G69818, XT2, AT3G15358, AT1G24620,
AT1G32700, AT3G58130, EMB1674, GRX480, MDHAR, AT2G24400, MAP3KA, AT4G19860, AT3G53810, AT3G14100, MEE20, UMAMIT41, AT3G29033, AT2G28690, AT3G59020, AT3G45940, AT5G27870, AT3G58890, AT1G56380, AT3G48070, AT5G42850, SWN, MYB105, MIR166a, AT5G35732,
AT2G44370, AT3G23750, AT4G29033, NHD2, AT5G02640, AT4G28240, AT2G25312, GAUT6, XTH14, TRB1, JMJ14, AT1G76350, AT1G26290, NADK1, AT1G21550, AT1G13990, LBD1, AT2G39725, BAG5, AT2G01560, AT3G16080, AT1G66450, AT1G24300, BRD4, WRKY30,
ENT6, AT5G53500, AT3G59830, ADPG1, YUC7, NAC045, AT1G11960, AT1G15400, AT2G21390, AT4G29640, AT3G03560, EMB2217, CIPK25, AT3G59480, AT1G10380, CSLC04, AT2G47550, WEE1, OMR1, NF-YB2, AT3G53950, AT3G03030, AT3G02555, AT2G02490, AT1G02080,
AT2G03410, AT3G26561, AT1G04295, EXO70E1, AT1G77090, ATCHX7, TTA1, CYP71A15, AT1G51870, VIN3, AT4G29790, APL2, TPR3, TLP10, PDIL1-5, GA3OX1, AT3G48210, AT5G43040, XID, AT3G16940, LIL3:2, AT2G27360, AT4G17940, AT4G23840, EMB1025,
AT4G06676, AT2G18140, AT4G25170, ABCC1, RL6, AT5G17500, AT2G39130, AT5G19240, TOM6, AT1G57550, AT5G57391, AT2G04480, AT3G11890, AT4G08263, AT2G05970, AT5G25360, AT1G21560, AT1G56420, AT2G43440, AT1G11070, AT4G25410, NAPRT1, emb1644, CYP706A7, ZF14,
AT3G25680, AT1G73510, RWA4, AT5G58005, AT3G02220, AT5G37590, AIRP2, SRS4, SVL2, AT3G47020, DIR1, AT2G15580, AT3G15480, AT1G30200, AT1G65200, AT2G30300, AT1G24480, AT1G10747, CYP71A23, AT4G27415, AT1G34160, AT5G07960, AT1G29530, AT3G54625, SCL8,
LAS1, bHLH38, POLGAMMA2, AT1G31790, AT1G61200, SWEET6, VIP5, AT3G07190, UBP12, CYP71A25, AT5G26810, PGR3, AT1G52560, AT3G47580, AT1G10050, AT4G01650, AT5G58595, AT1G18850, ORP1C, AT1G16500, AT3G51130, SMT1, BRH1, SC3, ELP6,
AT4G37080, AT2G23900, AT5G19710, AT4G38860, AT5G63180, AT1G03230, AT1G06440, PREP2, AT1G08910, WRKY61, AT1G55525, AT2G41390, HDG8, AT1G32260, AT4G32290, AT2G17650, AT1G72080, AT2G45434, AT5G60260, AT3G20920, AT5G60090, AT5G09620, AT2G04280, AT5G50801, SCPL45,
TOPP8, AT3G18460, AT4G16650, AT3G47342, AT1G54610, AT1G18090, AT1G02710, AT4G34380, AT1G76070, ATERDJ2A, AT5G54569, OZF2, AT1G54720, SCPL32, AT4G07515, HB24, AT1G56050, HVA22E, BT2, AT2G32275, AT2G37650, AT2G30990, AT1G29120, FLA10, GRP4,
RAP2.4, PE11, AT2G25500, AT5G48560, DREB2B, AT1G02300, AT5G01110, VDAC2, AT5G42290, AT2G36580, AT2G25970, AT3G05685, AT3G20490, KICP-02, AT3G45252, EDA11, AT2G28410, AT2G30810, AT4G03130, AT5G56220, MYB109, AT2G28310, AT5G12070, OFP14, CBP60G,
LBD24, AT2G30220, AT1G65900, APRL4, ATCTH, AT2G18200, AT3G24840, AUG3, AT1G15772, MAPKKK14, AT2G32020, FAR5, ADH1, AT1G68810, AT5G17210, AT1G01800, cICDH, AT2G02620, AT2G01330, AT5G15500, GLUR2, E12A11, AT3G57380, PUM10, PUP17,
APRL6, AT1G45207, AT1G21928, AT4G01960, AT5G49470, AT5G53070, AT2G43960, ABCB19, AT1G18470, ZW2, SK14, AT5G41350, AT5G07315, ASP4, AT1G55840, AT5G42567, SDE3, ABIL1, AT5G38500, AT1G42120, XERICO, TRXF1, EGY1, AT2G37050, HB18,
SD2-5, SCN1, CSLG1, AT1G64235, CIA2, TRN1, AT5G09760, AT3G05470, SUR1, SNL3, WRKY9, NRT2.6, AT1G04360, MUB5, AT1G34440, AT2G14070, ECR1, MTK, AT2G23020, AT4G08267, AT5G61400, RAP2.10, AT5G44020, RPT2, At17.1,
AT5G55430, AT5G41720, AT4G31630, AT4G11400, AT1G77260, AT1G17665, SKIP2, AT1G54020, IAA20, ACR10, AT5G65920, AT4G27885, PSY, AT2G19572, AT3G55650, AT3G04440, KAN, AT5G20885, AT3G50050, AT3G61500, AT2G37120, AT1G27220, AT3G04540, VAMP726, AT2G38550,
AT4G30450, AT5G27340, AT2G45460, INP1, AT1G59740, CYP79C1, AT3G25590, Haspin, FOLB2, AT2G23910, INT4, AT1G69450, AT4G30470, AT3G60680, AT2G35460, AT3G46840, AT5G52730, AT4G09630, CRK23, AT3G27470, AT1G70770, UND, EIL2, GLT1, AT4G37950,
AT3G25660, RHA2B, ARF13, AT4G10280, AT1G22630, AT2G38000, RABA5E, AT1G69420, VSR2, PP2A, REF6, RIE1, AT1G48095, AT5G64816, RMR1, AT5G37070, GASA2, AT5G39581, AT3G28640, SULTR4;2, STI, AT2G38823, PLAT1, AT5G24206, AT1G26930,
AT2G20597, AT5G44820, AT5G66817, AT1G36050, HB17, AT1G75760, PUB12, AT1G75160, MYB25, RPL18, AT5G16700, CHX2, AT3G17400, AT5G08360, AT3G05610, GONST3, GDPD2, AT1G05870, OCT6, AT3G03272, KNAT7, AT5G47700, AT3G23910, AT5G59360, MPK20,
URO, CYCJ18, AT2G43620, AT2G04060, GH9B10, AT2G24945, AT1G11540, AT2G21520, AT5G23700, TPS14, AT4G02550, AT1G22490, AT1G64583, RAD23B, SDG35, AT3G46990, AT5G27510, DCP5-L, AT5G64650, AT5G40590, AT4G24805, AT2G04495, CRU2, AT5G18245, RHS13,
AT3G20350, ANNAT1, AT1G65720, AT5G07800, AT3G30345, PSBY, CPR1, XTH33, EDA32, MIS12, AT5G40645, ELP, SHA, AT1G04570, CRT1, AT3G04750, AT1G79970, AT5G43460, BSL3, MC7, AT5G24870, AT2G40720, AT3G55665, BUB3.1, EMB1135,
AUG6, HWS, AT1G77150, FLA7, AT3G54240, B73, AT1G63850, AT1G21990, AT3G61200, TIFY10B, IDL5, AT1G54650, LARP1b, AT1G80520, AT5G18590, AT3G61180, MTM2, AT1G52780, AT1G06580, AT1G18980, BLH6, AT4G35837, AT5G10020, AT4G16610, AT2G33006,
MTPB1, BEH3, AT4G23590, CYP78A8, AT4G11560, AT3G59710, AT1G80640, CYP71B29, AT2G45820, AT3G45840, AT1G71850, AAH, MUR3, ZFN2, AT5G13590, GDI2, AT2G38630, AT5G46990, BAS1, NiaP, APE2, AT1G15540, TDR1, AT5G23930, AT1G03540,
AT2G38010, AT5G47300, RBOHD, AT5G12323, AT5G60390, AT1G22170, SWEET4, EDS1, RBP47C, ckl12, AT2G22880, AT1G74490, AT1G14240, AT4G09170, QUL1, UGT88A1, UVR3, AT1G62225, AT3G53668, SCRL27, FTRA2, TBL9, CIL, DAR4, AT2G05060,
ARLA1C, MEE15, AT5G44440, AT4G00290, AT1G21920, AT4G36980, CYCP4;2, AT5G05113, WRKY39, cPT8, AT2G03821, AT1G15940, BAM4, AT2G02610, AT3G12840, FRA8, OBP2, AT2G14810, AT2G45590, AZI1, HIS1-3, AT4G33710, AT3G17998, AT1G63640, AT1G52460,
AT4G26540, AT4G11940, AT1G12855, LHY, AT1G26620, UBC27, RALFL20, AT1G70050, AT2G09388, AT1G53560, SSL1, AT2G37610, tny, DREB2A, PUP3, AT5G40800, AT3G56810, AT2G31990, AT5G13920, RCI2A, AT3G44840, AT5G40720, AT5G55440, GT72B1, AT5G50890,
FLC, AT2G14440, AT1G75710, AT1G18270, CUL2, PPa4, AT1G52270, AT1G62870, AT1G56610, MBAC1, AT1G43667, AT2G41160, SAG12, AtHB23, AT1G31240, RLK, UGE5, RALFL7, OBE2, AT3G62050, AT5G16300, AT5G38212, AT4G27595, AT2G36780, TOR1,
AT3G55590, AT5G28720, AT5G48270, bZIP4, AT5G25757, NDPK1, AT1G55660, YUC5, AT4G19670, NRPD2A, AT3G05830, UMAMIT24, AT1G44020, DGK3, LCR73, AT3G57960, RCY1, AT5G53010, AT2G38090, NST1, ACR9, ARL1, PFK1, NDT1, AT1G70130,
AT5G40270, AT5G54790, GPDHC1, UNE1, AT5G43420, AT5G11610, EER5, AT1G70040, AT1G09390, CRLK1, AT3G03280, AT1G76210, SBT4.13, AT5G22440, AT2G04070, AT1G17620, AT1G05930, AT3G44120, AT2G24693, DGK6, APS4, AT5G43520, HTB11, AT4G02740, AT1G70570,
RBL4, AGT3, AT3G26240, AT3G46860, AT2G25697, AT3G10330, PCK2, GSK1, AT3G16555, SK21, AT5G65540, AT5G60710, ERF53, AT5G26150, WAG2, AT1G43610, PEL1, ATMAP4K ALPHA1, AT2G45730, AT3G54040, AT5MAT, AT5G41180, NUC, AT5G55110, AT5G10340,
AT1G30680, AT4G35987, AT5G28300, LAX2, AT2G17880, AT1G55460, AT2G31425, BRL3, PnsB5, AT4G30540, AT2G35880, AT4G12540, AT5G56120, AT4G20320, AT5G23750, AT3G21620, AT5G17180, AT2G14290, AT3G20557, AT3G22072, AT1G54575, ABCB4, AT1G78310, AT5G53730, HTA13,
LCR20, AT1G27210, AT3G24070, AT1G57660, AT5G17360, AT5G35300, AT1G10040, AT3G51930, ATGA2OX3, AT4G10170, AT1G63105, AT2G36320, AT5G35605, AT5G38080, AT1G79090, VHA-A2, AT5G23390, MIR829, AT4G29950, AT1G12500, AT2G36280, TBL4, AT1G72070, AAP8, GER1,
AT1G61100, AT2G41231, AT3G57460, ROT4, AT5G50830, AT5G38790, AT5G14850, AT2G38780, AT1G70990, AGP15, RSL2, AT5G22840, BLH5, AT3G10185, AT2G31540, AT3G53070, MORF3, scpl28, AT2G12290, AT2G36295, GAE3, AT3G26910, AT1G20300, AT5G46080, BEE3,
AT1G24310, AT3G42180, AT2G01970, SCL30A, AtMYB103, AT1G78140, CYP78A5, AT5G39865, PP2-B14, LHCB4.1, AT5G37750, MYB121, UGT73D1, emb1345, AT1G74350, bZIP6, TPST, bZIP70, COBL8, AT3G29720, AT2G41830, NF-YB4, CYP90D1, CLPP4, IPT1,
NTT, AT5G05960, CLE4, CSA1, AT3G18560, ATL63, MAD1, LOG8, AT3G54310, AT2G30230, AT3G14220, AT1G19450, AT3G05300, MAP1B, AT5G43020, AT5G07950, AT5G35995, RSH2, EXPA2, PAB7, KING1, AT4G13600, PTF1, HUB2, HB4,
AT5G66820, AT3G29636, AT3G60647, LBD25, AT5G21030, HSP17.4, AT3G13780, AT2G26500, AFH14, AT2G42247, PP2A-4, AT1G23037, CYP81D3, LCR41, FH4, EMB140, AT5G62280, AT3G06460, AT1G65210, AT1G44125, AT5G03330, AT1G36150, VPS11, AOAT2, AT5G06980,
RS2Z32, AT2G01640, AT1G73770, ROC5, AT5G53590, AT4G16830, AT4G01280, AT5G25230, AT1G28080, AT1G23560, PP2-B4, AT3G48180, AT4G16460, AT4G18335, STY1, MYB3, AT3G47347, AGP20, RALFL12, AT3G32050, AT1G10770, AT3G26747, TPPB, AT5G54095, HCA2,
CNX2, AT1G60970, AT5G22080, AT3G50040, AT1G65870, AT5G35560, AT1G52315, SCRL8, AT5G45950, AT5G23550, AT4G18395, GDU7, SNL6, AT3G19010, AT5G35460, AT1G55050, AT2G30670, NEK2, JAZ8, AT3G12460, AT2G43490, AT2G23230, AT5G35580, AT1G23149, AT1G25390,
AT2G44770, BOR4, AT1G44890, CPK15, AT5G43535, GRP9, MYC3, GS2, NAP57, AT1G63140, AT4G19980, ESK1, AT3G56390, AT1G30130, AT5G44705, AGC1.5, AT3G01940, AT5G12260, AT1G79480, AT1G27385, AT5G01070, GAE6, AT3G13310, GRP-3, FAR8,
AT5G18260, DVL21, MAC3B, GRF4, AT3G08943, TBL10, AGP14, AT1G06100, AT1G10717, AT5G40710, DXPS1, NAC069, AT1G04200, 5PTase12, AGP4, AT4G08874, AT5G63260, GolS2, AT1G55240, AT2G36560, AT3G45243, AT1G55280, LCR22, UMAMIT19, AT5G06520,
AT5G18065, TBL41, AT4G14380, RBOH F, AT5G55780, AT4G38200, PPR596, AT5G01881, EXO70E2, AT5G45920, AT1G79075, AT5G42320, AT1G26190, UNE12, AT3G58320, MYB55, AT3G17560, AT4G09340, AT2G46493, AT2G19320, CYP81F4, AT4G39610, TRFL4, UBP20, AT5G38730,
PRF1, AT3G05990, NAPRT2, AT2G01480, HON4, AT3G20300, OCT2, AT3G62330, LOX1, DUF6, CID11, CYSC1, AT5G42350, ERF11, APEM9, AT5G37650, CNGC14, AT2G25800, AT3G13340, AT1G14390, AT1G09580, CSLC6, AT1G33420, AT1G10390, AT4G30020,
AT1G61320, AT1G53345, PSS1, CBL9, VGDH1, AT3G44810, AT4G22250, SPH1, AT5G54620, AT2G38680, AT5G15080, PAR1, AT1G71810, AT1G37113, AT4G27280, ABCG18, MIR869, AT1G61180, AT1G77700, MIR159c, AT1G22790, AT2G38480, AT1G68670, KOM, AT1G16850,
AT5G55040, PEL3, AT1G79160, NET4A, AT3G45710, AT5G61997, ATCS, CHR40, XTH25, AT3G24690, AT4G29020, AT3G32904, PLS, BGLU21, AT5G44150, NRPE3B, BAM2, AT5G14650, AT5G15670, RHS17, AT3G03776, AT2G45290, AT5G53588, AT2G12935, GSL04,
MKK7, AT3G25940, AT2G45910, AT3G16580, CYS2, FVE, FUT11, AT5G67610, AT5G18510, AT2G03570, NAC012, NCED6, RGXT1, AT1G12530, AT5G57770, AT2G34700, AT5G64910, AT2G17540, EMB3123, FACT, ARI15, AT1G23970, AT3G47910, EIL3, AL3,
FdC1, LCR28, AT5G14790, HMG1, AT2G18940, AT4G02170, AT5G03400, AT1G44608, AT2G28625, AT1G02060, AT1G03270, TBL25, AT3G46390, AT4G11175, MDP40, AT1G26795, RAP2.2, AT2G39851, RHD4, emb2739, AT3G10890, AT3G60700, AT3G62940, NAC080, AT3G11385,
HA11, AT2G24290, DIM1A, AT5G04440, AT5G02580, MYB69, CIPK7, CRC, AT5G48175, AT1G02070, AT3G24614, AT1G35461, UPL7, AT1G19600, AT3G51700, AT1G18130, AT1G03760, AT1G55615, AT3G25090, AT5G23680, AT2G19240, ATATH8, AT1G35290, SGT1B, AT5G42223,
AT5G41690, PAR2, AT1G10440, AT5G36130, AT1G78520, AT2G44090, AT5G08270, BNQ3, AT1G49560, AT5G44010, AT1G63840, bZIP42, MUR4, AT5G65340, AT2G03640, AT1G65850, MIPS3, CIP7, AT4G35510, AT5G20120, ROPGEF1, AT5G10200, AT4G17790, ACT4, LYC,
AT3G51400, AT4G31420, CYN, AT3G55390, CGLD27, FRA1, AT1G23570, AT4G17430, AT3G47480, AT2G35859, ENP, LACS4, AT2G26440, AT1G75770, AT5G28190, PIN6, AT4G26288, AT3G50020, PPCK2, MLO14, PKR2, TIF3C2, AT5G18980, IAA30, THY-2,
GH9B13, AT3G24068, BRK1, AT3G27325, AT4G33700, AT4G37820, AT5G22450, scpl44, nMAT1, AT1G54320, AT1G79060, WAK1, DTX1, CLV1, MIR472, AT3G45070, BHLH100, AT1G04000, AT1G53010, AT5G60470, AT2G27180, AT5G61865, AT2G46930, PTI1-4, ETC1,
AT3G07820, AT2G38905, AT5G67050, GPT, AFB3, AT2G05812, TRFL1, GSTU22, ACT1, NAC050, GRF11, AT1G26796, AT1G52320, AT5G15570, AT5G66710, AT3G04210, ABCC11, AT5G59930, SGR5, AT3G21690, AT3G61763, CYP71B20, AT3G18360, AT4G21216, TPS10,
ECHIA, WCRKC1, CYP76C4, AT5G42530, AT5G47940, INT2, RVE2, AT1G69252, AT5G08440, AT2G38710, CSLB06, CAB3, AT3G32052, AT3G30769, AT5G41980, AT3G18950, AT3G11920, XRCC4, AT2G47330, UMAMIT21, AT3G28260, ACX1, AT1G22065, CKB1, AT4G09060,
AT5G10370, HCF153, AT1G26330, SPA2, AT5G26290, AT1G21090, AT1G61930, AT3G25280, WRKY22, AT5G12220, AT4G09810, AT1G53035, AT1G63295, MSI3, AT1G25472, EXO70D3, ABI4, AT5G66940, AT5G64980, AT3G04485, RRTF1, PME44, AT3G50520, AT5G04500, AT3G58630,
DEL2, SFC, CYCD1;1, AGP2, RD20, MYB87, AT3G01705, AT1G65000, AT5G22590, AT2G12977, AT1G67000, AT2G32730, SDG21, CYP76C5, AT5G03590, AT1G64880, AT4G01600, AT4G24026, AT4G14980, HVA22F, AT5G05450, AT3G15490, AT1G72200, AT2G33630, AT4G36600,
AT3G62570, AT4G17440, MLP168, CNGC4, NIG, AT2G17500, AT1G31220, SLP2, GT2, AT4G23895, AT2G33850, AT5G50900, AT1G45688, Hop2, AT4G01170, AT1G32860, RPSAb, AT5G35930, PAP18, AT5G48060, AT1G20600, AT5G23540, AT4G25180, AT1G57780, AT2G35615,
AT2G24617, NRP2, AT2G07140, AT5G01870, IDL1, AT1G49850, AT4G23390, AT5G25950, AT5G41765, EGL3, AT1G31530, AT3G55573, AT5G11650, AT1G20100, AT1G71450, AT2G47880, AT2G25482, AT5G65535, TBP2, AT3G24040, AT4G00350, EDL2, NS2, BIA1, AT2G10921,
AT4G26483, AT4G37810, LHT1, AT4G34630, TBL23, AT1G70740, CDF2, SK2, AGP22, AT3G45673, AT1G52910, AT2G43250, AT1G31150, AT4G39840, AT5G10980, MLP28, AT5G57830, AT5G50130, AT5G08660, CDPK9, SMB, DJ1A, PAO4, DREB1A, AT5G02890,
AT1G47830, ROPGEF3, AT1G21830, AT3G11800, CYP705A8, AT3G20362, AT5G17190, PXN, AT4G36750, AT5G14860, AT5G25970, AT3G14820, ATL4, AT4G11000, AT3G56740, AT3G28770, DOF2.4, AT4G14930, AT3G44230, VAMP725, AT1G21930, CLE3, PLP9, AT3G51150, SHH1,
AT1G59800, CIPK4, FdC2, AT1G67800, AT4G23780, AT5G35540, MES14, AT5G48605, P4H5, MIR827, NAP, AT1G19960, XTH16, RTNLB13, AT1G17080, HON5, DIS1, AT1G76250, CP29, CYP96A9, AT3G23930, AT1G17940, EMB1030, EMB25, AT1G55430,
AT1G48610, ADF1, FAC1, AT3G14260, AT1G06450, AT2G05830, AT4G21920, RH20, AT1G66220, CDEF1, PSKR2, NUP155, RANGAP2, AT5G49600, AT1G64142, PDF1.2c, AT5G40300, AT3G56600, AT1G77770, AXR3, AT4G15563, AT5G45350, AT2G19300, CYP96A10, AT5G12440,
AT2G06090, GATA27, AT1G22410, AT3G63210, AT1G30795, HFR1, AT1G11700, PIP2;4, CPD, NLP7, AT5G40600, BSK2, AT5G59055, AT3G54410, AT1G21440, AT5G56040, AT5G38270, AT2G16620, VPS26B, mMDH2, AT2G21990, AT5G11460, AT5G38960, AT1G33055, RTFL1,
ABCB1, AT5G55860, ACR5, AT5G11560, NADP-ME3, AR192, AT1G28700, NRT1.6, AT5G17610, AT5G35970, AT2G03350, SCL13, ABCF2, SCA3, MYB113, AT1G43000, ABCG21, AT5G35610, BUD2, AT1G11670, AT2G34670, AT4G15980, TPR2, AT2G16660, AT5G26130,
PERK4, AT5G48050, AT4G39955, PELPK2, AT1G56030, AGL23, AT1G30240, MENG, AT3G09140, AT4G26055, AT2G33620, AT2G24880, MBD9, AT4G25390, AT3G27200, AT2G14285, NAC6, AT3G21100, AT5G13660, RABC2A, RLP42, ADC2, AT4G28330, AT1G66490, CKL13,
AT3G57850, AT4G17850, GSTF10, ACC2, AT4G37440, AT1G06330, AT4G00890, LysoPL2, NPR1, MYB57, AT5G18320, AT1G63060, AUD1, SPP, CASP1, WRKY58, WNK8, AT5G25430, AT1G21660, PNG1, PAL2, AT2G34730, AT4G22000, CPN20, ROP1,
AT3G17155, AT2G33710, SCPL27, COBL1, AT5G54630, AT2G23118, Kin3, FUT10, NHL2, AT5G62627, UBC31, XI-I, AT1G64420, PHOS34, MTHFR2, HMA3, AT2G24040, ICDH, IRX15, AT3G51057, AT3G29797, WRKY3, ORP2A, MAM1, AT1G73350,
AT3G13594, AT5G45095, MNP, LBD37, ABCB29, AT3G28830, LIG6, AT2G21110, AT1G77460, AT2G15555, AT3G22810, ERF73, AT4G39900, EMB2765, IBM1, AT5G01120, EHD2, AT3G02480, HB-7, AT4G19940, PDH-E1 ALPHA, AT4G35850, AT5G67540, BIP3, AT5G64730,
POLH, YUC10, XCT, AT1G47280, CIPK19, LCR12, AT4G10730, AT3G02890, AT1G30820, AT1G19835, NIP3;1, AT5G05280, PUM17, AT2G44500, AT3G10720, AT2G04360, AT1G09245, AT1G50630, La1, CAT3, AT5G17470, MC6, AT5G18550, AT5G66230, CESA1,
AT3G49350, AT1G13755, AT5G27810, CNGC17, AT3G01190, AT3G04903, ADT4, AT5G55055, AT3G51171, MIR403, CDG1, AT4G17100, AT1G24060, AT3G54760, AT2G37540, AT1G22067, AT1G61688, SHP2, AT2G01630, EPR1, MKK10, AT1G25260, IIL1, AT5G45670, BEN1,
COPT1, AT3G13227, CXE16, TBL35, AT4G19220, UGT71C4, NDPK3, AT3G08490, STN7, MS2, HP6, AT2G03200, AT4G22110, HPR3, AT3G57540, CKX3, AT1G33230, AT5G39960, SAG20, AT2G24580, GBF2, PA200, AT1G31620, AT1G76580, AT2G45120,
VPS15, CLPB2, AT3G27825, AT3G61690, AT2G12905, AT5G54220, AT5G42680, AT5G03620, CHX6A, AT5G27715, ICK3, LOH2, AtLEA4-1, AT3G13900, AT5G46840, AT3G28650, PUP4, maMYB, AT4G24290, AT5G51520, MVD1, AT1G69170, SLD5, SCRL24, AT1G10900,
AT1G66890, AT5G41020, AT1G29785, AT4G26120, RPA70D, AT5G11220, AT1G10280, AT4G19010, AT3G03773, AT1G31319, AT3G56520, CYP82F1, TBP1, AT1G26380, GPAT7, SMG7, AT1G36060, AT1G50650, REV, RTFL6, TBL14, AT3G23690, COR15B, RABG3d, ANN6,
AT2G27535, J11, GolS6, LGT8, AT3G46400, AT5G01712, AT2G42650, AT4G26370, AT4G02840, AT4G08790, RHC2A, AT4G12280, ENA, ftsh7, PPC4, MMT, AT3G29152, MC5, SWEET7, UCP3, AT1G21864, AT4G31875, AT1G43580, AT3G04732, UBC13,
AT1G10790, MLP423, AT2G22930, SDP6, AT2G13665, AT1G23040, sks5, AT5G19729, AT5G40900, AT2G38250, AT1G74150, AT1G78200, sks16, AT3G57990, LCR86, PGN, AT1G08035, GID1A, GLTP3, AT3G44690, AT4G05170, AT1G43680, AT2G39210, AT5G54410, AT1G18290,
AT1G11970, mtLPD2, AT3G31430, MMZ1, PDE135, REN1, AT3G28940, 4CL5, CRF12, AT4G21215, AT3G26880, AT3G01130, AT3G26511, SBT3.12, AT3G13660, UGT85A2, NRPD1A, AT3G25610, MSRB3, G6PD1, KLCR2, AT5G14370, AT2G16900, EXPA9, TPK2,
UGT84A4, PUM14, AT4G04760, VAB3, AT3G26950, AT1G67390, LBD11, WRKY18, AT1G30760, AT2G25320, PP2CG1, ATXR5, AT4G18570, emb1379, PUB43, AT5G26720, AT5G01430, PSD3, AT4G16165, AT5G55210, AT1G13607, AT5G36210, AT3G25060, RLK902, WPP2,
AT3G11950, MAP65-1, AT5G17010, ECA2, GSTF6, AT5G22780, AT1G24440, APD1, TIM23-3, AT5G51380, AT4G01925, AT1G45150, ACS5, AT5G61290, AT5G52901, AT3G19070, CCB3, AT2G17305, AT3G08947, TPS4, AT5G56460, AT2G05220, FRO1, AT3G12830, GLL22
